cytoplasmic vesicle lumen
Homo sapiens, Harmonizome dataset GO Cellular Component Annotations 2025

Link: http://amigo.geneontology.org/amigo/term/GO:0060205
Set type: cellular component
Association: gene-cellular component associations from curated gene annotations
Measurement: association by literature curation

Genes (118):
- A1BG (alpha-1-B glycoprotein)
- ACTR1B (actin related protein 1B)
- ADM (adrenomedullin)
- AGL (amylo-alpha-1,6-glucosidase and 4-alpha-glucanotransferase)
- AHSG (alpha 2-HS glycoprotein)
- ALAD (aminolevulinate dehydratase)
- ALDOC (aldolase, fructose-bisphosphate C)
- ALOX5 (arachidonate 5-lipoxygenase)
- AMPD3 (adenosine monophosphate deaminase 3)
- APAF1 (apoptotic peptidase activating factor 1)
- APOA1 (apolipoprotein A1)
- APRT (adenine phosphoribosyltransferase)
- ARHGAP45 (Rho GTPase activating protein 45)
- ARHGAP9 (Rho GTPase activating protein 9)
- ARPC5 (actin related protein 2/3 complex subunit 5)
- ATG7 (autophagy related 7)
- BACE1 (beta-secretase 1)
- BIN2 (bridging integrator 2)
- C1orf35 (chromosome 1 open reading frame 35)
- C1QTNF1 (C1q and TNF related 1)
- C3 (complement C3)
- CAB39 (calcium binding protein 39)
- CAND1 (cullin associated and neddylation dissociated 1)
- CCT8 (chaperonin containing TCP1 subunit 8)
- CDA (cytidine deaminase)
- COMMD9 (COMM domain containing 9)
- COTL1 (coactosin like F-actin binding protein 1)
- CRISPLD2 (cysteine rich secretory protein LCCL domain containing 2)
- CSNK2B (casein kinase 2 beta)
- CSTB (cystatin B)
- CTSH (cathepsin H)
- CYFIP1 (cytoplasmic FMR1 interacting protein 1)
- DBH (dopamine beta-hydroxylase)
- DBNL (drebrin like)
- DDX3X (DEAD-box helicase 3 X-linked)
- DEFA5 (defensin alpha 5)
- DERA (deoxyribose-phosphate aldolase)
- DYNLT1 (dynein light chain Tctex-type 1)
- EEF1A1 (eukaryotic translation elongation factor 1 alpha 1)
- EEF2 (eukaryotic translation elongation factor 2)
- EPX (eosinophil peroxidase)
- FCN1 (ficolin 1)
- FGR (FGR proto-oncogene, Src family tyrosine kinase)
- GCG (glucagon)
- GDI2 (GDP dissociation inhibitor 2)
- GHDC (GH3 domain containing)
- GHRL (ghrelin and obestatin prepropeptide)
- GLYAT (glycine-N-acyltransferase)
- GMFG (glia maturation factor gamma)
- GNPDA1 (glucosamine-6-phosphate deaminase 1)
- GSN (gelsolin)
- GSTP1 (glutathione S-transferase pi 1)
- GYG1 (glycogenin 1)
- GZMB (granzyme B)
- HMGB1 (high mobility group box 1)
- HOOK3 (hook microtubule tethering protein 3)
- HSP90AA1 (heat shock protein 90 alpha family class A member 1)
- HSP90AB1 (heat shock protein 90 alpha family class B member 1)
- HSPA6 (heat shock protein family A (Hsp70) member 6)
- HSPA8 (heat shock protein family A (Hsp70) member 8)
- HUWE1 (HECT, UBA and WWE domain containing E3 ubiquitin protein ligase 1)
- IDH1 (isocitrate dehydrogenase (NADP(+)) 1)
- IMPDH1 (inosine monophosphate dehydrogenase 1)
- IMPDH2 (inosine monophosphate dehydrogenase 2)
- INS (insulin)
- LOC112694756 (uncharaterized LOC112694756)
- MAPK14 (mitogen-activated protein kinase 14)
- MVP (major vault protein)
- NFKB1 (nuclear factor kappa B subunit 1)
- NME2 (NME/NM23 nucleoside diphosphate kinase 2)
- OSTF1 (osteoclast stimulating factor 1)
- PAFAH1B2 (platelet activating factor acetylhydrolase 1b catalytic subunit 2)
- PCSK1 (proprotein convertase subtilisin/kexin type 1)
- PDXK (pyridoxal kinase)
- PFKL (phosphofructokinase, liver type)
- PGAM4 (phosphoglycerate mutase family member 4)
- PGM2 (phosphoglucomutase 2)
- PIKFYVE (phosphoinositide kinase, FYVE-type zinc finger containing)
- PKM (pyruvate kinase M1/2)
- POMC (proopiomelanocortin)
- PPIA (peptidylprolyl isomerase A)
- PPIE (peptidylprolyl isomerase E)
- PPY (pancreatic polypeptide)
- PRDX4 (peroxiredoxin 4)
- PSMA2 (proteasome 20S subunit alpha 2)
- PSMA5 (proteasome 20S subunit alpha 5)
- PSMB1 (proteasome 20S subunit beta 1)
- PSMB7 (proteasome 20S subunit beta 7)
- PSMC2 (proteasome 26S subunit, ATPase 2)
- PSMC3 (proteasome 26S subunit, ATPase 3)
- PSMD11 (proteasome 26S subunit, non-ATPase 11)
- PSMD12 (proteasome 26S subunit, non-ATPase 12)
- PSMD13 (proteasome 26S subunit, non-ATPase 13)
- PSMD14 (proteasome 26S subunit, non-ATPase 14)
- PSMD2 (proteasome 26S subunit ubiquitin receptor, non-ATPase 2)
- PSMD3 (proteasome 26S subunit, non-ATPase 3)
- PSMD6 (proteasome 26S subunit, non-ATPase 6)
- PSMD7 (proteasome 26S subunit, non-ATPase 7)
- PYCARD (PYD and CARD domain containing)
- PYGL (glycogen phosphorylase L)
- ROCK1 (Rho associated coiled-coil containing protein kinase 1)
- S100A11 (S100 calcium binding protein A11)
- S100A12 (S100 calcium binding protein A12)
- S100A8 (S100 calcium binding protein A8)
- S100A9 (S100 calcium binding protein A9)
- S100P (S100 calcium binding protein P)
- SCG3 (secretogranin III)
- SERPINA3 (serpin family A member 3)
- SERPINB1 (serpin family B member 1)
- SERPINI1 (serpin family I member 1)
- SRP14 (signal recognition particle 14)
- TF (transferrin)
- UCMA (upper zone of growth plate and cartilage matrix associated)
- VCL (vinculin)
- VCP (valosin containing protein)
- XRCC5 (X-ray repair cross complementing 5)
- XRCC6 (X-ray repair cross complementing 6)
- ZNF395 (zinc finger protein 395)
